microRNA set: positive regulation of high-density lipoprotein particle clearance (GO:0010983)
Species: Mus musculus
Database: miEAA, GO Annotations indirect mature

microRNAs (1):
mmu-miR-34a-5p
